GO term: bone trabecula morphogenesis
Species: Mus musculus
Database: Gene Ontology annotations
Description: The process of shaping a trabecula in bone. A trabecula is a tissue element in the form of a small beam, strut or rod.
Identifier: GO:0061430
Parent terms: is a trabecula morphogenesis
Child terms with annotated genes: bone trabecula formation (9)
Aspect: biological process
Evidence codes: IMP mutant phenotype

Genes annotated directly (5):
- Fgfr3 (fibroblast growth factor receptor 3): acts upstream of or within, IMP PMID:20053668
- Rhoa (ras homolog family member A): involved in, IMP PMID:22019888
- Sbno2 (strawberry notch 2): acts upstream of or within, IMP PMID:23980096
- Sema4d (sema domain, immunoglobulin domain (Ig), transmembrane domain (TM) and short cytoplasmic domain, (semaphorin) 4D): involved in, IMP PMID:22019888
- Vegfa (vascular endothelial growth factor A): acts upstream of or within, IMP PMID:22886301

Further genes annotated to more specific terms (8):
- Col1a1 (collagen, type I, alpha 1)
- Enpp1 (ectonucleotide pyrophosphatase/phosphodiesterase 1)
- Fbn2 (fibrillin 2)
- Mmp2 (matrix metallopeptidase 2)
- Msx2 (msh homeobox 2)
- Sfrp1 (secreted frizzled-related protein 1)
- Thbs3 (thrombospondin 3)
- Wnt10b (WNT family member 10B)
